Organism: Homo sapiens
Source: Enrichr library HuBMAP ASCTplusB augmented 2022
Set type: marker genes of a cell type
Resource: https://hubmapconsortium.github.io/ccf-asct-reporter/

Genes (105):
- ACP5 (acid phosphatase 5, tartrate resistant)
- AIF1 (allograft inflammatory factor 1)
- ALOX5 (arachidonate 5-lipoxygenase)
- APOBR (apolipoprotein B receptor)
- AQP9 (aquaporin 9)
- ARHGAP30 (Rho GTPase activating protein 30)
- C1orf162 (chromosome 1 open reading frame 162)
- C1QA (complement C1q A chain)
- C1QB (complement C1q B chain)
- C1QC (complement C1q C chain)
- C3AR1 (complement C3a receptor 1)
- CCL18 (C-C motif chemokine ligand 18)
- CCR1 (C-C motif chemokine receptor 1)
- CCR2 (C-C motif chemokine receptor 2)
- CD14 (CD14 molecule)
- CD163 (CD163 molecule)
- CD1C (CD1c molecule)
- CD300A (CD300a molecule)
- CD300LB (CD300 molecule like family member b)
- CD300LF (CD300 molecule like family member f)
- CD48 (CD48 molecule)
- CD52 (CD52 molecule)
- CD53 (CD53 molecule)
- CD86 (CD86 molecule)
- CLEC10A (C-type lectin domain containing 10A)
- CLEC12A (C-type lectin domain family 12 member A)
- CLEC5A (C-type lectin domain containing 5A)
- CSF2RB (colony stimulating factor 2 receptor subunit beta)
- CYBB (cytochrome b-245 beta chain)
- CYTH4 (cytohesin 4)
- F13A1 (coagulation factor XIII A chain)
- FBP1 (fructose-bisphosphatase 1)
- FCER1G (Fc epsilon receptor Ig)
- FCGR1A (Fc gamma receptor Ia)
- FCGR3A (Fc gamma receptor IIIa)
- FCGR3B (Fc gamma receptor IIIb)
- FCN1 (ficolin 1)
- FGD2 (FYVE, RhoGEF and PH domain containing 2)
- FGR (FGR proto-oncogene, Src family tyrosine kinase)
- FOLR2 (folate receptor beta)
- FPR1 (formyl peptide receptor 1)
- FPR3 (formyl peptide receptor 3)
- GIMAP1 (GTPase, IMAP family member 1)
- HCK (HCK proto-oncogene, Src family tyrosine kinase)
- HCLS1 (hematopoietic cell-specific Lyn substrate 1)
- HK3 (hexokinase 3)
- HLA-DOA (major histocompatibility complex, class II, DO alpha)
- HLA-DPA1 (major histocompatibility complex, class II, DP alpha 1)
- HLA-DPB1 (major histocompatibility complex, class II, DP beta 1)
- HLA-DRA (major histocompatibility complex, class II, DR alpha)
- HLA-DRB1 (major histocompatibility complex, class II, DR beta 1)
- IGKC (immunoglobulin kappa constant)
- IL10RA (interleukin 10 receptor subunit alpha)
- ITGAL (integrin subunit alpha L)
- ITGAX (integrin subunit alpha X)
- ITGB2 (integrin subunit beta 2)
- JAML (junction adhesion molecule like)
- LAIR1 (leukocyte associated immunoglobulin like receptor 1)
- LAPTM5 (lysosomal protein transmembrane 5)
- LCP2 (lymphocyte cytosolic protein 2)
- LILRB2 (leukocyte immunoglobulin like receptor B2)
- LILRB4 (leukocyte immunoglobulin like receptor B4)
- LRRC25 (leucine rich repeat containing 25)
- LY86 (lymphocyte antigen 86)
- LYZ (lysozyme)
- MARCO (macrophage receptor with collagenous structure)
- MCEMP1 (mast cell expressed membrane protein 1)
- MNDA (myeloid cell nuclear differentiation antigen)
- MPEG1 (macrophage expressed 1)
- MRC1 (mannose receptor C-type 1)
- MS4A4A (membrane spanning 4-domains A4A)
- MS4A6A (membrane spanning 4-domains A6A)
- MS4A7 (membrane spanning 4-domains A7)
- NCF1 (neutrophil cytosolic factor 1)
- NCF1C (neutrophil cytosolic factor 1C (pseudogene))
- NCF4 (neutrophil cytosolic factor 4)
- NCKAP1L (NCK associated protein 1 like)
- NFAM1 (NFAT activating protein with ITAM motif 1)
- NOD2 (nucleotide binding oligomerization domain containing 2)
- P2RY13 (purinergic receptor P2Y13)
- PARVG (parvin gamma)
- PLEK (pleckstrin)
- PTPRC (protein tyrosine phosphatase receptor type C)
- RNASE1 (ribonuclease A family member 1, pancreatic)
- RNASE6 (ribonuclease A family member 6)
- S100A8 (S100 calcium binding protein A8)
- S100A9 (S100 calcium binding protein A9)
- SAMSN1 (SAM domain, SH3 domain and nuclear localization signals 1)
- SASH3 (SAM and SH3 domain containing 3)
- SIGLEC1 (sialic acid binding Ig like lectin 1)
- SIGLEC7 (sialic acid binding Ig like lectin 7)
- SIGLEC9 (sialic acid binding Ig like lectin 9)
- SLC11A1 (solute carrier family 11 member 1)
- SNX20 (sorting nexin 20)
- SPI1 (Spi-1 proto-oncogene)
- TAGAP (T cell activation RhoGTPase activating protein)
- TASL (TLR adaptor interacting with endolysosomal SLC15A4)
- TLR8 (toll like receptor 8)
- TREM1 (triggering receptor expressed on myeloid cells 1)
- TREM2 (triggering receptor expressed on myeloid cells 2)
- TYROBP (transmembrane immune signaling adaptor TYROBP)
- VCAN (versican)
- VSIG4 (V-set and immunoglobulin domain containing 4)
- WAS (WASP actin nucleation promoting factor)
- WDFY4 (WDFY family member 4)

Gene list: Classical monocyte - Respiratory System
